# mmu-miR-3069-5p

Organism: Mus musculus
Source: DIANA-TarBase v9

Targets supported by HITS-CLIP (1):
- Socs5 (suppressor of cytokine signaling 5)
